SALL2 (Homo sapiens): relations recorded in curated interaction databases

SALL2 interacts with ADAMTSL4 (IntAct/BioGRID) [PMID 19060904]; ASB3 (IntAct/BioGRID) [PMID 28514442, 33961781]; ASB7 (IntAct/BioGRID) [PMID 28514442, 33961781]; ASF1A (BioGRID) [PMID 34079125]; ATG2B (IntAct/BioGRID) [PMID 28514442, 33961781]; ATG7 (BioGRID) [PMID 33961781]; BAG2 (BioGRID) [PMID 33961781]; BAP1 (BioGRID) [PMID 35446349]; BRD1 (BioGRID) [PMID 31753913]; CARD8 (IntAct/BioGRID) [PMID 26186194, 28514442, 33961781]; CCNF (BioGRID) [PMID 33729478]; CCNJL (BioGRID) [PMID 26186194]; CCT8L2 (BioGRID) [PMID 33961781]; CDC16 (IntAct/BioGRID) [PMID 28514442, 33961781]; CEP76 (IntAct/BioGRID/HPRD) [PMID 16189514, 25416956]; CUL4A (BioGRID) [PMID 21228219]; CUL4B (BioGRID) [PMID 21228219]; DDB1 (BioGRID) [PMID 21228219]; DHX8 (BioGRID) [PMID 34079125]; DSN1 (IntAct/BioGRID) [PMID 28514442]; EWSR1 (IntAct/BioGRID/HPRD) [PMID 16189514]; GATA4 (BioGRID) [PMID 35182466]; GFPT2 (IntAct/BioGRID) [PMID 28514442, 33961781]; GOLGA2 (BioGRID) [PMID 34079125]; GPX1 (BioGRID) [PMID 33961781].
SALL2 interacts with HKDC1 (BioGRID) [PMID 33961781]; HPS1 (IntAct/BioGRID) [PMID 26186194, 28514442, 33961781]; HROB (BioGRID) [PMID 32528060]; ING1 (BioGRID) [PMID 33961781]; IRF3 (IntAct/BioGRID) [PMID 25609649]; KDM1A (BioGRID) [PMID 34709266]; KRT19 (BioGRID) [PMID 34079125]; L3MBTL1 (IntAct/BioGRID) [PMID 28514442]; LHX6 (IntAct/BioGRID) [PMID 26186194, 28514442]; LURAP1 (BioGRID) [PMID 33961781]; MAGEA9 (BioGRID) [PMID 33961781]; MAGEA9B (BioGRID) [PMID 33961781]; MYC (BioGRID) [PMID 30415952]; MYOD1 (IntAct/BioGRID) [PMID 35140242]; NANOG (BioGRID) [PMID 26687479]; NCAPH2 (IntAct/BioGRID) [PMID 28514442, 33961781]; NGFR (IntAct/BioGRID) [PMID 19131967]; NMNAT2 (BioGRID) [PMID 33961781]; NR2F2 (IntAct/BioGRID) [PMID 28514442, 33961781]; NSF (BioGRID) [PMID 33961781]; NUP43 (BioGRID) [PMID 26912792]; PHF21A (BioGRID) [PMID 34709266]; POLR1E (BioGRID) [PMID 34079125]; POU5F1 (BioGRID) [PMID 26687479]; PRMT2 (IntAct/BioGRID) [PMID 26186194, 28514442].
SALL2 interacts with PRPS2 (BioGRID) [PMID 33961781]; PSME3 (IntAct/BioGRID) [PMID 26186194, 28514442, 33961781]; PTCD2 (IntAct/BioGRID) [PMID 28514442, 33961781]; PTGES3 (BioGRID) [PMID 33961781]; QKI (BioGRID) [PMID 33961781]; RBBP7 (BioGRID) [PMID 21228219]; RCCD1 (IntAct/BioGRID) [PMID 28514442]; RCOR1 (BioGRID) [PMID 34709266]; RFPL4B (IntAct/BioGRID) [PMID 26186194, 28514442, 33961781]; RLIM (BioGRID) [PMID 33961781]; S100A2 (BioGRID) [PMID 33961781]; S100B (BioGRID) [PMID 33961781]; SALL1 (BioGRID) [PMID 33961781, 34795231]; SMG7 (BioGRID) [PMID 29395067]; SOX2 (IntAct/BioGRID) [PMID 21532573, 24726434]; SP100 (BioGRID) [PMID 31753913]; SYMPK (BioGRID) [PMID 29395067]; TBX5 (BioGRID) [PMID 35182466]; TERF2IP (BioGRID) [PMID 34079125]; TEX19 (BioGRID) [PMID 33961781]; TIPARP (BioGRID) [PMID 35439318]; TRIM67 (BioGRID) [PMID 36215168]; TSHR (BioGRID) [PMID 26186194]; TUBB3 (IntAct/BioGRID) [PMID 28514442, 33961781]; VRTN (BioGRID) [PMID 33961781].
SALL2 interacts with WDR45 (IntAct/BioGRID) [PMID 28514442]; ZC3HC1 (IntAct/BioGRID) [PMID 28514442]; ZMIZ2 (IntAct/BioGRID/HPRD) [PMID 16189514, 25416956]; ZMYM1 (IntAct/BioGRID) [PMID 28514442, 33961781]; ZNF146 (BioGRID) [PMID 33961781].